# Neural cells, Epithelium

Organism: Mus musculus
Source: singleCellBase
Tissue: Epithelium

Markers, PMID 33027656 (1):
Gap43

Subtypes: Immature olfactory sensory neurons (osns)
Papers: Olfactory Stimulation Regulates the Birth of Neurons That Express Specific Odorant Receptors
